Organism: Homo sapiens
Source: Enrichr library Rare Diseases GeneRIF Gene Lists
Set type: genes associated with a disease
Resource: https://www.ncbi.nlm.nih.gov/gene/about-generif

Genes (126):
ABHD5, ADIPOQ, ADIPOR1, ADIPOR2, ADRB2, ADRB3, AGPAT2, AKT2, ANGPTL4, AP1S2, APOC3, APOE, BANF1, BSCL2, C3, C9orf72, CASP3, CAV1, CAVIN1, CCDC92, CCL2, CD33, CD36, CEBPA, CETP,
CFH, CIDEC, CNEP1R1, CRABP2, CXCL8, DIO2, DLGAP1, DNAH10, EMD, ESRRG, FABP4, FABP5, FAS, FBN1, FGF21, FGF23, FITM2, FOS, FXR1, GH1, GHRL, GLMN, GRN, HFE, HLA-A,
HLA-B, HLA-C, HLA-DPB1, HLA-DQB1, HLA-DRB1, HSD11B1, IFNG, IGF1, IL10, IL18, IL1B, IL4, IL6, INS, KCNJ6, L3MBTL3, LEP, LEPR, LIPE, LMNA, LMNB2, LPIN1, LPIN2, LTA, MAP1LC3A,
MFN2, MIR335, MMP1, MMP9, NEDD8, NOS3, NR0B2, NR2E3, PCSK9, PCYT1A, PDHA1, PIK3R1, PLAUR, PLIN1, PLIN2, PLIN3, PNPLA2, POLD1, POLG, PPARA, PPARD, PPARG, PSMB8, RARB, RARRES2,
RBP4, RETN, RORA, RXRG, SCD, SLC16A2, SLC25A24, SLC28A1, SLC28A2, SLC28A3, SLC29A1, SLC29A2, SREBF1, SRSF3, SST, SUMO1, SYK, TGFB1, TLR4, TNF, TNFSF12, TREM2, TYMS, TYROBP, WRN,
ZMPSTE24

Set: Lipodystrophy
